# MP_ABNORMAL_KERATINOCYTE_ADHESION

Organism: Mus musculus
Source: MSigDB 2026.2.Mm, Mammalian Phenotype Ontology

any anomaly in the adhesive properties of keratinocytes, resulting in abnormal cell to cell and cell to extracellular matrix (ECM) interactions

Members (9):
- Clic4 (chloride intracellular channel 4)
- Dsg2 (desmoglein 2)
- Dsg3 (desmoglein 3)
- Fermt1 (fermitin family member 1)
- Itga2 (integrin alpha 2)
- Itgb1 (integrin beta 1 (fibronectin receptor beta))
- Itgb4 (integrin beta 4)
- Ppard (peroxisome proliferator activator receptor delta)
- Tuft1 (tuftelin 1)

Exact source: MP:0030576
